# NPLOC4

Organism: Homo sapiens
Source: Enrichr library BioPlex 2017
Set type: proteins that physically interact with the named protein or belong to its complex
Resource: http://bioplex.hms.harvard.edu/

Genes (11):
KDELR1, KCNC4, ALG10B, KCNK16, ATG9A, ENTREP3, TRIM13, PSEN2, CYP19A1, FADS3, SLC17A2
